Transcription factor: ZNF345 (zinc finger protein 345)
Species: Homo sapiens
Database: ChEA3 tissue library, skin
Content: genes co-expressed with the factor in samples of this tissue

Co-expressed genes (300):
ZFP14, BCL2L15, FAM221A, TM2D1, AK7, SLC47A1, RP5-1000K24.2, TCF23, MANSC1, NPFFR1, TMEM213, CTRC, ZNF599, AC110926.4, SAG, CATSPERG, STRC, PLEKHD1, FFAR4, CEACAM22P, SCN3B, ATP1A4, MPIG6B, ABHD1, ZNF713,
OR51E2, ZNF665, ZNF677, EIF4E, NLRP12, FRRS1L, UBE2B, ETFBKMT, HAMP, CRX, MOBP, CLNK, MEFV, WBP2NL, C5AR2, YWHAQP5, PPP5D1P, RP11-307A17.2, MRPS17P1, MORN3, ZNF829, CDC20B, TVP23C, RP11-586D19.1, ZNF556,
FAM153B, CCL28, SLC71A3P, TERB1, CTD-2521M24.4, SPIB, GABPB2, ZNF383, KLB, ZNF382, CTC-281F24.3, CA5A, TMBIM4, NCMAP, ZKSCAN3, ZNF793, NACA4P, ZBTB25, PTCHD1, SENP7, PSPN, RFFL, AP006285.1, AP006285.2, CD300LG,
FAM204A, ABHD18, PRR19, RP11-44F14.1, DGKB, PCDHGA8, C1orf56, BTNL9, C2orf92, ZNF540, PSMG4, TPTE2P2, IZUMO2, CCDC198, RP11-77H9.1, PTGES3L, FAM186A, SMIM14, ZBTB8B, SLC28A2, CFAP68, CIBAR1P2, SLC26A8, ZNF169, ANKRD62,
SV2C, TMEM236, LILRA6, CYP1A2, RP11-566K19.12, TMEM78, SPAG16, TRIM73, RP11-169L17.3, PDZD7, CFAP92, OLA1P2, LRIG2, PPIL3, HNRNPH1, STMND1, SCIMP, DIRAS2, TRA2A, TLR10, ASB18, ADAM29, PCDHB11, MTFMT, AC016712.1,
ZNF674, PDCD6IPP2, F2RL3, ZNF785, BEND2, RP11-1016B18.1, KIF6, COL28A1, RPS6P20, TSLIG3C, MYT1L, DZANK1, TMEM266, KIR3DX1, SVOP, NUGGC, ZC2HC1A, EVI5, HCAR1, ZNF154, FAM227A, GFI1B, FCAR, PKD1L2, ADGRD2,
ST18, AK9, KBTBD12, AGXT, IYD, ZNF774, RHBG, RNF212, CTCFL, RP11-15G8.1, CHRNA7, RP11-124D2.7, ZIM3, TMC2, SMIM31, SLC52A1, POLN, ACBD7, ADH4, KCNA7, TRIM58, VWC2, LY9, CTD-2287O16.1, GLB1L3,
CRPPA, NACA3P, IL12RB1, RASGRP3, RP1-278E11.3, TLCD3B, KCNK3, ZNG1F, SPATA6L, CYP3A43, ZNF726, PDE4C, SSTR2, ZNF681, ZNF529, USHBP1, ZC3H8, SLC60A2, PRR27, DNAJC5B, RHEX, HDIP1, WDR31, GEMIN6, ZNF548,
DYNC2LI1, WNT9B, LRRC57, AC073065.3, STXBP3, CFAP97D1, CARD8, TRAPPC2, FHIT, LILRA2, ZNF554, BKGD, RP11-52B19.10, CA13, C2orf81, CTB-134H23.3, NR5A2, PPP1R12A, SLC36A2, KCNG4, AP4S1, GPR82, ONECUT3, PTGR2, MTHFD2L,
RP11-58E21.1, MAPT, SLC19A3, LRRC74B, CTD-2026D20.3, UNC13C, FAM153CP, PDE6A, DACT3, EXOSC6, MACROD2, ZNF273, RAB21, HOGA1, LASP1NB, SLC11A1, CTD-2290C23.1, KLHL26, FAM161A, IZUMO1, EYS, SCAI, KCNE1, MYLK4, MPLKIP,
ZNF716, C1orf167, RNF125, RPL23, HSD17B13, AGBL4, LINC03042, VSIG1, CNTD1, CFAP74, CCDC62, MTCO1P25, GALR1, RP11-809N15.3, RPS6KA5, SULT2A1, BCL2L14, N4BP2L2, TRPV1, GIMAP2, SCARF1, FCRL2, L3MBTL4, LUZP2, ZNF431,
LGSN, SGSM1, CFHR1, AC007906.1, CYP17A1, SRARP, ZNF385C, TFPI, SMIM8, RP11-270M14.1, LINC02898, VENTX, TMEM116, AC156455.2, MSANTD1, NDUFA5, ART4, PMCHL1, TMEM14A, LINC02210, ACADL, RIMS2, TMEM145, TTC16, SLC13A5
